# malonyl-CoA synthetase activity

Organism: Macaca mulatta
Source: Gene Ontology annotations
Aspect: molecular function
Evidence codes: IEA electronic annotation

Catalysis of the reaction: malonate + ATP + coenzyme A = malonyl-CoA + AMP + diphosphate.

Genes annotated directly (1):
- ACSF3 (acyl-CoA synthetase family member 3): enables, IEA

Identifier: GO:0090409
Parent terms: is a CoA-ligase activity
